Disease: erythrokeratodermia variabilis et progressiva 5
Species: Rattus norvegicus
Database: Rat Genome Database disease ontology annotations
Description: An erythrokeratodermia variabilis that has material basis in homozygous mutation in the KRT83 gene on chromosome 12q13.
Identifier: DOID:0080251
Synonyms: EKVP5
Parent terms: is a erythrokeratodermia variabilis; is a autosomal recessive disease
Evidence codes: ISO sequence orthology

Genes annotated directly (1):
- Krt83 (keratin 83): ISO from OMIM; ISO from ClinVar PMID:25741868
